# positive regulation of growth rate

Organism: Candida albicans SC5314
Source: Gene Ontology annotations
Aspect: biological process
Evidence codes: IMP mutant phenotype

Any process that increases the rate of growth of all or part of an organism.

Genes annotated directly (1):
- YVH1 (tyrosine protein phosphatase): acts upstream of or within, IMP PMID:16000712

Identifier: GO:0040010
Synonyms: up regulation of growth rate; up-regulation of growth rate; upregulation of growth rate
Parent terms: is a regulation of growth rate; is a positive regulation of growth
